Gtf2a1 (general transcription factor II A, 1)
Mus musculus, TFLink, small-scale evidence

Targets (2):
- Prm1 (protamine 1): inferred by curator [TRRUST]; PMID 29087512, 24176642
- Tnp1 (transition protein 1): inferred by curator [TRRUST]; PMID 29087512, 24176642
